Thiamine-2 iModulon
Escherichia coli K-12 MG1655, iModulonDB, dataset precise1k

Function: Thiamine uptake and biosynthesis
Category: Uncharacterized
Method: independent component analysis of an RNA expression compendium
Expression variance explained: 0.23%

Member genes:
- thiP (b0067): thiamine ABC transporter membrane subunit [Inorganic ion transport and metabolism]
- thiB (b0068): thiamine ABC transporter periplasmic binding protein [Inorganic ion transport and metabolism]
- bhsA (b1112): DUF1471 domain-containing multiple stress resistance outer membrane protein BhsA [Cell wall/membrane/envelope biogenesis]
- yegX (b2102): putative hydrolase [Cell wall/membrane/envelope biogenesis]
- thiD (b2103): bifunctional hydroxymethylpyrimidine kinase/phosphomethylpyrimidine kinase [Coenzyme transport and metabolism]
- thiM (b2104): hydroxyethylthiazole kinase [Nucleotide transport and metabolism]
